Organism: Homo sapiens
Source: Enrichr library Rummagene transcription factors
Set type: gene sets mined from supplementary tables of open-access papers
Resource: https://rummagene.com/

Genes (1138):
MICU1, KRT17, SPTLC2, CAMP, FBXO42, IL4I1, FOXO3, MTM1, PCBP3, ARHGAP21, LSP1, FCER2, VDAC1, LAMA5, IRAK3, ERBB2, SDHB, VEGFA, QPCT, HRAS, MAPK7, FCGR2C, TRADD, ZBTB16, TCOF1,
CD300C, GPR174, CDH1, TXN, JAK2, RIPK2, ATG16L1, ECE1, STXBP4, ACOD1, IL17A, TMBIM1, NFE2L2, SRSF9, GRM5, FADD, SFPQ, ACE, AHR, PAGR1, CDK5, MYD88, MMP12, HNRNPLL, IK,
TRIM28, NLRC4, PRKCB, HDAC2, ZDHHC17, ARL16, CFB, MME, RIGI, PTH, PDE8A, RNASE2, GLB1, PRTN3, NAMPT, NPM1, PPARG, CD44, IL36G, BCL11B, SUMO3, RNASEH2B, EIF4B, RAPGEF4, CTTN,
MBNL2, TINCR, NFAT5, IL2, HNRNPL, KLC1, FCER1G, ABCG1, STAT6, ARIH2, RTN2, RPS3, EDN1, IL25, IL27RA, DUSP10, IL15, LY6E, FCGR2A, MAPK8, ANXA4, MAP2K5, ADAM17, PDGFB, IFNA13,
VIPR1, PTGS2, BNIP3L, HPSE, ZDHHC20, KIT, CLEC7A, CD38, FGF10, TLR2, IFNA14, FOLR1, PELI2, NKX2-3, LAPTM4B, IFNA5, CALCA, SOD1, SRSF5, GSK3B, NCF1C, NR1H2, PF4, LMO2, RC3H1,
CCN3, C3AR1, SIRT3, PGF, YARS1, GRN, NR3C2, NCR1, GNA14, IL22, POLDIP2, IRF3, GFI1, MITF, SKA3, MGAT5, EEIG1, GGA3, IFNA17, BCL6, MBNL3, CXCL16, PTHLH, FOXM1, DCTN4,
IRF9, PDK4, CARD11, PIK3CA, NCOA2, ACKR2, KLK6, LEP, SERPINF1, LILRB2, RARRES2, LAMA2, ZNF580, TGFB1, ITGAM, FBXO32, OSM, HSPG2, TMEM259, PADI2, IRF4, NBEAL2, ABCA7, FOXO1, HIF1A,
PRNP, SOCS2, IGF1R, MAP3K7, CEBPB, NFATC2, TAFAZZIN, F3, SELP, HSPA5, TNFSF11, CLDN7, ZNF646, CCL4L1, NAT8B, PPP4C, PAF1, ORMDL3, AGT, ZNF281, SNRPA, ALB, ADA, MAPK1, RTN3,
CD300LF, LILRA3, SIPA1, IDE, FLII, IL36R, TNNI3, RAP1BL, NRAS, IL7, TNFSF12, RTN1, PRKAA1, UPF2, DNMT3A, LTF, NR0B2, LGALS1, MAP3K3, NOSTRIN, AIMP1, IL11, SGPL1, BRAP, ASH1L,
FLT1, SOX11, NTS, THSD4, MNDA, NLRX1, RICTOR, LILRA2, RNASE1, CXADR, ITGA4, RNF31, LY75-CD302, LDB1, HIVEP1, LILRB5, NCR3, XBP1, TGFA, EIF4EBP1, MTOR, ABCB4, CDK10, ITM2B, IVNS1ABP,
TYMP, TRIM3, BRD2, TCF4, MIF, BIRC8, IFIT2, LILRA4, SPINT2, NPLOC4, GLI2, DUOX1, SASH1, IL12B, SALL4, MRGPRX3, MMP2, MST1R, WNT3A, PML, NHERF1, TRAF2, HOXC5, GBP2, SUPT20H,
PYHIN1, ELF4, TTR, MOG, SCARB1, HPGDS, NGB, TFEB, FBXL20, ITGAX, SNX17, EPB42, NONO, MAP3K14, CRB2, LOXL2, MRGPRX2, SLC4A1, DNMT3B, TNFSF12-TNFSF13, SMAD3, UFD1, RAC1, STK40, IL1R2,
DNTTIP1, TLN2, IGF1, IL6R, LILRB1, ZNF486, GSAP, GATA1, CD200R1, LRRC19, CAPN3, NCF2, VPS26A, EPO, REL, CDKN1A, TLR4, BTC, SLC25A13, ZDHHC11, AK4, CORT, MAVS, CNTFR, OGA,
PRKCD, HAP1, PLCG1, ANXA1, FCN2, NOD2, GZMA, PSEN2, PRKD1, COQ7, PARP10, MAP2K4, CTSS, BTBD7, MAP2K1, IL5, IRF7, UCHL1, PRKCA, VCAN, POLDIP3, IL10, ABCA2, WASF1, NOS2,
RNASEL, ZMYND10, PTPRC, TRIL, IFNL2, CCL5, AKIP1, S100A7, ABCB1, ITK, FOXD2, ADRM1, ECSIT, TRIM38, CUEDC2, DENR, IBSP, RBM20, NFKBIB, NTRK1, MAP2K3, CCL21, IRF5, BHLHE40, PRSS2,
SPON1, IL31, AIRE, GAPDH, PCYT1A, VIP, SLC16A3, KLF3, OCLN, SSC5D, LRRC8E, DACH1, CASP5, USP22, CCL2, CRP, BTNL2, LCN2, DGKA, ZDHHC7, TREM1, APH1A, IFNA10, KRAS, PRDM1,
COL18A1, NCF1, TBX5, PSMB8, CHI3L1, STAR, FGF1, KNG1, TNFRSF9, CCL3L3, ELL2, RHOA, F2, ATF4, TIGAR, RACK1, BECN1, THPO, HAND2, APBA2, IRAK4, PDCD1, TGM2, PIK3CG, NQO1,
DOCK8, FBXL2, C5AR1, S100A4, CHUK, F2RL1, PTPN6, HSPB1, CASP6, CCR2, PRKAR2A, CD276, PPP2R5C, IL17F, GSTM5, SLC9A3, DICER1, IGFBP7, EAF2, IFNA2, PTGIS, MKNK1, IFNL3, HSD11B1, ARF3,
SCGB1A1, TXNDC5, ACTN4, TAGLN, HGF, MAP3K8, TNFRSF1B, EIF4EBP2, PSMB10, PTK2, FOXO4, GIP, SQSTM1, GATA3, SPI1, ADIPOQ, OGG1, P2RX4, IFIH1, UNC45A, IRF6, PNPT1, BSG, EGLN2, COPA,
SIGLEC11, NKX3-1, PDK2, PARP2, ATG7, PRPH, STK38L, PRG3, STAT4, PRPF4, IDH3B, DGKH, CXCL1, CRADD, MED7, PSMB9, EP300, BCL10, ETS1, ATXN3, KDM3A, STAT2, TPTEP2-CSNK1E, ATG5, ESR1,
ADAMTS9, RDH11, WT1, TNFSF15, ENG, SOX4, CCL13, ZXDC, ID2, IL1R1, BTG2, CCL4, STAT1, RAPGEF3, C3, KLHL21, ADORA3, CD72, SFRP5, PTPRJ, PTEN, MSC, GNAI3, TAT, HMOX1,
TNFSF10, MUC1, ITGA7, CCDC50, SPHK2, GNPAT, MMP1, KLK1, TNFSF9, FZD4, PTPRCAP, GGA1, GNA15, CSF1R, SPTLC1, AKT1, IFNA8, CD274, TIMP3, BACE2, ERC1, PTPN3, PAK3, ETV4, TCF3,
GFRA1, EPSTI1, MAPKAP1, TNIP3, IFNA21, SPP1, FOS, PLEKHA1, PLCG2, KAT2B, IL2RB, TNFRSF12A, MAPK3, PTX3, GAB1, FCGR2B, ABL2, F2R, BRD4, PIK3CD, NCAM1, TLR8, RBM3, LAMA4, SIN3A,
ECE2, ZDHHC22, EIF2AK3, IFI30, TIFA, SIGLEC10, BCL2L11, CIB1, USP8, INSR, HNF4A, PTGER2, CTSD, KSR2, CCL11, TASL, BMX, AFAP1L2, TNFSF14, CXCL2, RBBP5, CST3, ABCA1, HS6ST2, LTB4R2,
DCN, IL33R, KCNK2, CYRIB, CTNNB1, IL18, HDAC1, EGFR, F10, ENTPD1, APBA1, MFSD8, C5, TRPM2, CCN1, COL7A1, EIF2AK2, ONECUT1, NAT8, NLRP3, RIPK1, ITPR2, SYNJ1, LAMB1, TLR7,
HABP2, HMGB1, CTSG, MAP3K1, TCL1A, IL36B, CD200R1L, AKT3, SAA2, PPARD, ANGPT1, SENP5, MMP10, CSNK1E, PLAU, IL21, PELI1, ARRB2, BCL3, SHC3, TBXT, IL13, TRAF3IP2, PKIA, CNTNAP1,
LRP6, RPTOR, HSPB3, CITED2, INPP5D, FLCN, FLNA, NOD1, ZEB1, MTA1, ESRRA, ATXN1, EIF3M, SERPINE2, MYSM1, PLA2G6, GSTM1, PARP9, IL1A, CXCL3, IL27, NEDD4, STK11, TLR1, CTLA4,
ELANE, CASP14, TLR5, CD40LG, MAPKAPK2, GNAQ, RBCK1, HSPA4, DYSF, CSF1, FN1, ELOVL3, MVP, GATA2, CHIA, MRTFA, INSIG1, SENP3, ELK1, WARS1, AP2A1, EHD1, ARCN1, LY75, DNASE2,
PROCR, CXCL9, PRMT6, ACE2, CLDN2, ERN1, ELK4, TAF4B, CBFA2T2, VEGFC, PLAUR, MRC1, GBP1, NRXN1, ADRB1, TMEM9B, MAPK14, SATB1, MAP2K7, YBX1, VCP, ZSCAN4, CD5, TRAF3, LPL,
TCF7L2, CD200, PARP1, DUSP1, HMG20A, FGFR3, SNX27, SLC9A6, CXCL11, INS, SOCS1, LGALS3, GPD1, ZNF506, APOE, ELAVL1, ADORA2A, TNFSF13B, MEOX2, TJP1, TERT, S100A7A, MAPT, IFNG, PALLD,
S100A9, CCL18, DHX58, RPRD1A, PPP1R3A, NCSTN, SOCS3, JUN, IFNA16, IFNB1, PRSS3, TICAM2, PPIF, IFNL1, SYK, GTF2B, WWTR1, IL22RA1, TAF12, MAPK9, STAT3, KCNIP3, CCL3L1, SOX14, PSEN1,
MUC2, HM13, TREX1, SLC7A2, CAT, CDKN2C, JAK1, IRF8, IFNAR1, PLA2G10, CASP4, GATAD2A, FOSL1, CFTR, IKZF1, VTN, ARF6, TYROBP, E2F1, SELPLG, CREBBP, CCR1, BCL2, LDLR, RAP1B,
IKBKB, RNASE3, CRHR2, CEBPA, IFNA1, S100A8, SNCA, MAFB, SIGLEC16, HSPB2, SHARPIN, LETMD1, ETV1, LRPAP1, IL19, RELA, MED21, RETNLB, TFAP2A, PELP1, PTPN1, SLC11A2, ZNF679, ACAT1, FEM1A,
CREB1, NR1H3, FRS3, ZBP1, KITLG, NFYC, STMN2, PCSK9, BTK, RNF185, GNAS, SERPINE1, EIF4E, BIN1, CGAS, UBB, TIRAP, CSF2, GPR3, PRSS1, CRIP2, TNF, JAG2, C5AR2, SP110,
KRIT1, IL2RG, S100A7P3, TP73, CCL4L2, VIM, HOXA9, CDKN2A, PLP1, VPS18, CD28, PAX3, CISH, S1PR4, SORCS1, AK4P3, GPS2, MMP14, LIN28A, TAF9, NFKB1, APP, CLIC4, RFX2, CRH,
LAMA1, ATP7A, TFAP2C, TWIST1, RAG1, THBS1, TNFRSF18, AGER, CLN5, SDC1, TNPO2, TONSL, ITGB2, NFKBIE, ERG, MKNK2, PYCARD, ATP1A1, TLR9, IRF2, TGIF1, ZDHHC15, IL4, LYN, TLN1,
CLEC2D, NR3C1, CD3E, NR4A1, PLA2G4A, ZNF722, FBN2, UXT, TBK1, CD40, PRSS3P2, MED1, HBB, PIK3C2B, NECAB3, NFKBIA, IL36A, TNFRSF25, EVX2, FLT3LG, CTSB, CD209, ATP6V0A2, UBR1, SFTPD,
HOXA3, DHCR24, ROCK1, NEUROG1, IFNLR1, KLF6, PRR13, IL17RA, CDK9, PGLYRP2, SCAP, PTGER4, LY96, HBD, LRP1, CCL3, YY1, NOXO1, CD14, BRAF, ST14, SPRY2, KCNN4, SLC22A5, MMP9,
CXCL12, SCD, ILF3, LILRA6, SNRNP70, DEPDC1, IL33, SLC15A4, CFLAR, NEIL2, FAS, SAMSN1, CXCR1, IRF1, TP53, CXCR4, SP1, TRIM24, GPX1, ROBO3, SLPI, FGF2, LMNB1, TGFBR1, IFNA6,
MACROD1, IFNAR2, N4BP1, DRD2, HYAL2, CACTIN, NOX1, TRPV4, KDM1A, IFNA4, MLST8, CD86, MZB1, TSC22D3, TCF12, CD2, CBX7, PALMD, SAA1, CLU, FCN1, LAMP2, PANX1, PPARGC1A, ID3,
MAZ, IL1B, DEFA5, IL11RA, RET, COMMD1, CCR5, GADD45A, TRAF6, PROC, GTF2I, METRNL, STING1, PTAFR, CD151, PF4V1, TSPO, MSR1, LILRA1, MAP2K6, PRKN, TICAM1, SIRT1, SMAD2, NLRP10,
CUX1, MBP, TLR6, HECTD2, RPL19, USF2, BGN, CD244, CYLD, ILK, FAM168A, MED14, ZC3H12A, RUNX1, CXCL10, PTPN22, ITM2C, ELN, IL20RA, OSCAR, IFNA7, WNT5A, ZDHHC21, SENP7, IL6,
POU2AF1, XIAP, FBXW7, IL3, TREM2, ZNF735, PLEKHA2, TJP2, STAP2, EGR1, TNFAIP6, IKBKE, RER1, PSMB11, NCF1B, CLEC4E, PPIA, PRKCZ, ATF1, TNFRSF8, ICAM1, BCL2L1, GBP3, CD163, EPHX2,
AIM2, TGFB2, CNR2, CD36, KLRB1, CCL8, NRF1, UBR2, SLC39A9, NLRP12, KLF2, TMEM106B, HOXD3, TLR3, ITGB1, IRAK2, MEP1A, ARHGDIG, ZNF276, POMC, LIF, FZD9, PLG, ADCYAP1, CYRIA,
TF, CSF3, TNFAIP3, ADORA2B, ANGPT2, ZDHHC11B, PRL, MAPKBP1, HLX, DPP4, EBF1, PITHD1, HSPB8, ALX4, TOM1, TGFB3, LGALS8, IKBKG, RGS10, NKRF, PTMA, ASAH1, IL1RN, MRTFB, EGF,
USP19, FOXP3, NODAL, ZBTB10, CARD9, HSPB6, CLOCK, SPHK1, TNFRSF1A, B4GALT6, SERPINB7, NOX4, PIK3R1

Set: PMC10061014-Table7.XLSX-C Vs L-Table S7a Predicted Upstream Regulators Of Genes Showing cd-ASE Depending On LPS IRF6
Study: PMC10061014
